Set: PMC3307061-onc2011301x21.xls-gene sets-Lim MaSC-enriched Vs Stromal Up
Species: Homo sapiens
Database: Enrichr library Rummagene signatures
Study: PMC3307061
Set type: gene sets mined from supplementary tables of open-access papers
Resource: https://rummagene.com/

Labelled up (129):
LNX2, CISD1, PKP4, GTPBP3, MOCS1, CTAGE1, KANSL1, SYT15B, ANO9, CTAGE6, GRIN1, CGB7, NR2F6, ELAC2, MICALL1, CCDC120, JPT2, HOXA2, CTAGE4, TMEM106C, INKA1, PM20D2, PAICS, NCF4, RSAD1,
SLMAP, CYP2C18, LPAR2, MRPL4, CYP2C19, CYP2C9, FAM222B, GYPC, C1GALT1, TRPC6, PLCB1, ZNF484, TXNL4A, ITGA3, DMD, FUT1, DAB2IP, IMPDH1, HPS5, MAEA, DNAJB6, ZNF598, PATJ, CGB3, PAPSS1,
RTKN, DAPK3, LPP, CBX1, H1-2, PSEN2, TTPAL, LYPD5, SYN2, GPRIN2, RAB40C, NAA11, CGB1, NELFA, CGB8, CAMK2B, LHB, SLC19A1, PLPP2, MED22, SSR3, EFNA1, OBSCN, PPM1J, MRPS26,
DKK3, MIA2, SDK2, CTAGE9, CTNS, CAPN12, STAC, NMNAT3, KRT9, CGB2, CAV1, NETO2, UCHL3, WTIP, DUS4L, EEF1E1, CDCA4, PLEKHG6, TBC1D2, PTPN20, RAB32, TPRA1, MRPL12, PPFIA1, ANKK1,
SYTL1, VASP, CACNA1C, CTAGE8, SYT15, UBAP2, DAPK2, FAM50B, PHACTR4, PGM1, ZNF268, CD151, UBTF, STAP2, MBNL1, SLC6A8, PHB1, GAS1, ECE2, NFASC, NHSL3, TSPO, RPRD1A, MYH9, SLC20A2,
ARHGAP8, GPT, CGB5, CTAGE15
